Pathway: BIOCARTA_FXR_PATHWAY
Species: Rattus norvegicus
Database: MSigDB C2, Enrichment Map gene sets
Note: members projected from human orthologs

Genes (7):
Rxra, Nr1h3, Abca1, Nr0b2, Fabp6, Nr1h4, Ldlr
